Organism: Homo sapiens
Source: Enrichr library ARCHS4 TFs Coexp
Set type: genes whose expression correlates most with the named gene across public RNA-seq samples
Resource: http://amp.pharm.mssm.edu/archs4

Genes (299):
ABCC6P2 ABTB1 AC018755.18 AC138035.3 ADAM8 ADAMTS13 ADGRE2 ADGRE3 ADGRG3 AGO4 AKAP13 ALOX5 ALPK1 AMPD2 ANKRD13D AOAH AP5B1 APAF1 APOBEC3A AQP9 ARAP1 ARHGAP26 ARHGAP9 ARRB2 ATG16L2
BAZ2B BCL6 BOD1L1 BRI3 C10orf105 C19orf38 C5AR1 CACUL1 CAPN10 CBFA2T2 CBX6 CCDC40 CCR3 CD300LB CD302 CDC42EP3 CDK20 CEACAM3 CEACAM4 CFLAR CFP CHIAP2 CHST15 CLEC12A CLEC12B
CLEC4D CLEC4E CLEC7A CLGN CPPED1 CR1 CREB5 CREBBP CSF2RB CSF3R CTC-448F2.6 CTSS CXCR1 CXCR2 CYP4F3 CYTH4 DENND3 DENND5A DMXL2 DNAJC3 DOCK2 DOCK8 DOK3 DPEP2 DYNLL1P7
DYSF EFS ELAPOR1 ELFN1 EMILIN2 ERO1B EVI2B FAM157A FAM193A FANK1 FCGR3B FCN1 FFAR2 FGL2 FGR FMNL1 FOXO6 FPR1 FPR2 GAB2 GATD1 GCA GCNT1 GLT1D1 GMIP
GOLGA3 GOLGA5P1 GPR153 HCK HDAC4 HK3 HRH2 HSD3BP5 HSFX2 IGF2R IL17RA IL6R INKA2 INS IRAK3 ITGAX JAML KANSL3 KAT6A KCNH8 KCNMB2 KDM4B KDM6B LILRA1 LILRA2
LILRA5 LILRA6 LILRB2 LILRB3 LPAR2 LRCH4 LRRC25 LRRK2 LST1 LYN LYST LYZ MAFA MAGEF1 MAP3K3 MAP6 MAST3 MCL1 MCTP2 MEFV MEGF9 MICAL1 MIDN MMP25 MNDA
MPEG1 MXD1 MYO1F MYO9B N4BP2L2 NADK NAIP NBEAL2 NCF1 NCF1B NCF1C NCF2 NCF4 NFAM1 NHSL2 NIBAN1 NLGN2 NLRC4 NLRP1 NLRP12 NOD2 NPM1P35 NTNG2 OR52K3P OSCAR
P2RY13 PARVG PAX6 PBX2 PCCA PCDH17 PCNX1 PELI1 PFKFB2 PHC2 PHF21A PHIP PIK3CD PIK3R5 PILRA PLBD1 PLCB2 PLCXD3 PLEKHG3 PLEKHM1 PLEKHM1P1 PLXNC1 POGK PPM1A PRAM1
PREX1 PROK2 PRSS33 PSTPIP1 PTAFR PTEN PTPRJ RAB3B RAD51L3-RFFL RASGRP4 RASSF2 RBM25 RBM47 RELT RERE RESF1 RGS2 RIPOR2 RNF149 RP1-229K20.5 RP11-120K18.3 RP11-206L10.2 RP11-321A17.3 RP11-325O24.5 RP11-34P13.15
RP11-3B12.4 RP11-494M8.1 RP11-568K15.1 RP4-669L17.8 RPS24P6 RRAGD RREB1 S100A9 SAMHD1 SCG5 SH3BP2 SIGLEC10 SIGLEC14 SIGLEC5 SIGLEC9 SIRPB1 SIRPB2 SLC11A1 SLC12A6 SLC12A9 SLC45A4 SLC6A6 SMAP2 SMC1B SMCHD1
SNTB2 SORL1 SOS2 SPATA20P1 SPI1 SSH2 STK40 STX11 SUFU TAF7L TBC1D24 TBL1X TET2 THEMIS2 TLE3 TLR1 TLR2 TLR4 TLR6 TLR8 TMEM154 TNFRSF10C TOM1 TREM1 TREML4
TSC1 TSHZ3 TTC3 TXLNA TYROBP UBE4A UBR2 UCN3 VCAN VNN2 VPS37D VSIR WAS WDFY3 XKR8 XPO6 ZDHHC18 ZDHHC2 ZNF467 ZNF579 ZNF646 ZNF652 ZNF784 ZZEF1

Gene set: ZNF516 human tf ARCHS4 coexpression
